Organism: Homo sapiens
Source: Gene Ontology annotations
Aspect: molecular function
Evidence codes: IDA direct assay; IEA electronic annotation; NAS non-traceable author statement

Genes annotated directly (1):
- PCIF1 (phosphorylated CTD interacting factor 1): enables, IDA PMID:30467178; IDA PMID:30487554; IDA PMID:31279658; IDA PMID:31279659; 3 more

Complexes and other annotated entities (1):
- WMM N6-adenosine-methyltransferase complex: enables, NAS PMID:29507755

GO term: mRNA (2'-O-methyladenosine-N6-)-methyltransferase activity
Catalysis of the reaction: S-adenosyl-L-methionine + m(7)G(5')pppAm = S-adenosyl-L-homocysteine + m(7)G(5')pppm(6)Am.
Identifier: GO:0016422
Parent terms: is a mRNA methyltransferase activity
